vesicle fusion with Golgi apparatus
Aspergillus nidulans FGSC A4, Gene Ontology annotations

The joining of the lipid bilayer membrane around a vesicle to the lipid bilayer membrane around the Golgi.

Identifier: GO:0048280
Parent terms: is a vesicle fusion; is a Golgi organization; part of Golgi vesicle transport
Aspect: biological process
Evidence codes: IBA biological aspect of ancestor; IEA electronic annotation

Genes annotated directly (5):
- ANIA_00706 (protein usoA): involved in, IEA
- ANIA_01973 (v-SNARE protein VTI1): involved in, IBA
- ANIA_05127 (SNARE domain- containing protein): involved in, IEA
- ANIA_10878 (transporter YIP1): involved in, IBA
- sly1 (syntaxin-binding protein): involved in, IEA
